Phenotype: resistance to chemicals: decreased (caffeine | Calcofluor White)
Species: Saccharomyces cerevisiae S288C
Database: Saccharomyces Genome Database phenotype annotations
Parent terms: is a resistance to chemicals: decreased

Genes whose perturbation gives this phenotype (5):
- ELP2 (Elongator subunit ELP2): null, classical genetics PMID:11296232
- ELP3 (Elongator subunit ELP3): null, classical genetics PMID:11296232
- IKI1 (Elongator subunit IKI1): null, classical genetics PMID:11296232
- IKI3 (Elongator subunit IKI3): null, classical genetics PMID:11296232
- KTI12 (Kti12p): null, classical genetics PMID:11296232
